Organism: Homo sapiens
Source: ChEA3 tissue library, lung
Content: genes co-expressed with the factor in samples of this tissue

Co-expressed genes (300):
DRAP1, TNFRSF12A, CCDC85B, TOMM34, ERCC2, TRIP13, CCDC86, HMGA1, ARPC1A, MARCHF4, SNX8, PHF19, FOXD1, CDC20P1, BYSL, EBNA1BP2, POLD2, DTYMK, FARSA, GRPEL1, MRPL37, SKA3, CCDC124, KNSTRN, PRELID1,
EIF6, RUVBL2, DNAAF5, AXL, CKS2, UTP4, CYC1, CCNB1, MRM2, FDX2, IFRD2, MRPL15, SH2D5, RANGAP1, NT5E, H2AZ1, DCUN1D5, MRPL11, RIN1, TUBG1, MRPL4, NKX2-6, NUDT1, NOP16, DCTPP1,
CD320, THOC3, CTU2, MRPL17, ZNRD2, MPHOSPH6, SMS, CDC20, RP11-424C20.2, EIF2S1, EIF2S2, RRS1, PSMD8, GADD45GIP1, BANF1, RPL26L1, RAN, PSMG1, STOML2, POP1, BCAR1, NME1, PRPS1, PSMC3, PLIN3,
FJX1, PSMC1, CDKN3, ADISSP, LMNB2, PHB1, CSTF2, PLK1, MAGEA5P, DUSP14, TRMT61A, CARM1, ATAD3A, MRPL58, C11orf98, XAGE1A, SRM, H2AB3, TCOF1, CENPN, PAK1IP1, POLR1G, RNASEH2A, PSMD2, POP7,
RGS20, TRMT1, PTTG1, AIMP2, RFC2, RPF2, E2F7, ARMC6, KLF16, BCS1L, RPS6KA4, C19orf53, STEAP1B, MTFR2, PSMB5, MRPL28, WDR46, EIF3I, CDCA4, PHLDA2, MRPS24, GNA12, CDC37, PPP1R14B, ADRM1,
DDX39A, FARSB, NTMT1, SNRPD2, H2AX, SMPD4, CCNB2, MCAT, MDH2, TPX2, YKT6, HMBS, RFC4, PDLIM7, DDX56, SGTA, GAGE2E, RHOXF2, PSMD7, NDUFAF2, KRABD1, SLC35F2, EXOSC4, AP2S1, SNRPC,
NHP2, AURKAIP1, MTCH2, TLCD3A, PLEK2, ERAL1, SNRNP25, C11orf68, KIF4A, ECE2, SIGMAR1, NIFK, SNRPB, MRPS34, NAA20, UAP1, PSMB2, IRAK1, POLR2H, CDCA5, SLC25A5, MYDGF, NACC1, FOXM1, MRPL13,
REXO2, DCAF13, NR2C2AP, WDR18, PDCD5, BTF3L4P2, SLC25A22, TMA16, MRPS15, FAM174C, RP11-423H2.1, ABCE1, GAGE12J, FLNC, MEAK7, SART1, GMNN, GGH, RTL8A, RPP40, HAUS7, CTD-2085J24.5, PDZD11, H2AB2, SURF2,
XAGE1B, PHLDA1, CHLSN, MPV17L2, CLMB, BUD23, STRA13, RBM42, MRPL32, EPHA2, MRGBP, GAR1, RTL8B, VEGFC, SMAGP, UHRF1, CREB3, BABAM1, PPIL1, PSMC3IP, RHOC, SHCBP1, EXOSC5, RPL39L, TIMM23,
LTV1, DPM2, TIMM13, MRTO4, TNFRSF6B, CDK7, TACC3, PUF60, ABCF2, BCAR3, HMGN2P3, ENTR1, FAHD1, FGD1, TAF9, NOB1, MRPS7, TYMS, LSM4, EMC8, MTX2, CDA, YIF1A, NCAPG, GRWD1,
MRPL36, TIMM8A, KIF2C, MRPL38, CHAF1A, JPT1, TPD52L2, LY6K, TRMT112, PDCD2L, ZWINT, NAA10, TIMM21, RNF26, PSMA7, PSMB3, LAGE3, MRPL3, ULBP2, NUP37, UQCC3, SF3A3, RAB34, MAPRE1, NDUFA8,
THOP1, CLIC1, MSANTD3, MRPS9, PSMB1, PSMA2, AK6, TMED1, CIZ1, CDT1, POC1A, TARBP2, PSMD14, MRPS12, LSM5, RHEB, DCAF4, BCCIP, S100A3, MAD2L1, NUDCD1, EEF1E1, TK1, EIF3G, GEMIN7

Transcription factor: FOSL1 (FOS like 1, AP-1 transcription factor subunit)
